Relations of Homo sapiens EEF1A1 in MSigDB transcription factor motif sets, through Pathway Commons

EEF1A1 has its expression controlled by BACH1; BACH2; JUN; LEF1; MAZ; MYOD1; PAX4; RXRA; SMAD4; SP1; YY1.